Organism: Homo sapiens
Source: Enrichr library Rare Diseases AutoRIF Gene Lists
Set type: genes associated with a disease
Resource: https://amp.pharm.mssm.edu/geneshot/

Genes (188):
CA3, MYC, GSG1L, CRISPLD2, FTO, FURIN, SPPL2A, DNAJC13, GAN, SPRED1, MOK, THY1, TIA1, KEAP1, PSMB7, PDK1, RAPGEF3, CDKN1B, BACE1, PSEN1, MECP2, C3, PDK3, FUS, SRY,
SP1, ZDHHC17, PTMS, IL11, SFMBT2, MAF, RELA, NOX4, PRDM6, EED, ZBTB7B, MSRA, MAPT, SIRT1, SRC, HEBP1, CA11, TFAM, CNMD, VIP, GSK3B, GRN, MC4R, SDCCAG8, ABCG4,
BLK, GKN1, VPS35, ACY3, ZFHX3, ABCG1, OSR1, ADAM10, SUMO1, CDK5R1, SPPL2C, RAB21, APLP2, ITM2C, SPAST, CASP6, RCAN1, SEMA4D, PGC, IL11RA, NPY, PPP1R1B, IDE, PDC, EBF2,
IAPP, C9, PCDH20, APP, PDF, PLXNB1, CCL2, ARHGAP24, ITM2B, C9orf72, IGFBP5, SNCA, PDE3A, BACE2, PPT1, POLR2A, GFAP, ACTN2, TNKS, SPPL3, RPGRIP1L, GIPR, CFP, ITPK1, STAR,
IHH, CST3, TMEM106B, MAK, EEF2K, SPRED3, SORL1, PDK2, LRRK2, PXDN, KSR2, UBC, GATA4, YY1, DDAH1, CA4, SLC45A3, CTCF, GPM6A, PPP1R9A, NFE2L2, BCAR1, SOD1, AKTIP, CD68,
SLC22A7, SPPL2B, MAP2, CHAT, ALDH2, CDK5, HTT, IGFBP3, NEB, DENND2B, SACS, PSEN2, KCNK3, SLC6A4, KY, CASP3, APOE, FYN, GATC, ZDHHC15, MMP3, HBA1, BCL6, HSPB2, TP53,
CHM, PRNP, ZDHHC9, PINK1, SPN, APH1B, BDNF, TNF, PML, PINX1, MALL, PRKN, AFM, SOX2, HNRNPA2B1, GABBR2, STK3, PSMA5, SRI, VCP, EEA1, SPR, OPTN, TBX2, ZDHHC8,
ADAMTS3, TUB, WT1, AK4, CA1, STC2, BRI3, CASP8, GLA, AIF1, C4B, REN, UCHL1

Gene set: Dementia familial British
